Gene set: miR-targeted genes in adipocytes - TarBase(Homo sapiens)
Species: Homo sapiens
Database: Harmonizome dataset WikiPathways Pathways 2014
Set type: pathway

Genes (41):
- CAP1 (cyclase associated actin cytoskeleton regulatory protein 1)
- CEBPB (CCAAT enhancer binding protein beta)
- CSRP1 (cysteine and glycine rich protein 1)
- CYP1B1 (cytochrome P450 family 1 subfamily B member 1)
- ELOVL5 (ELOVL fatty acid elongase 5)
- FADS1 (fatty acid desaturase 1)
- GATC (glutamyl-tRNA amidotransferase subunit C)
- HIPK3 (homeodomain interacting protein kinase 3)
- IGF2R (insulin like growth factor 2 receptor)
- LPL (lipoprotein lipase)
- MIR1-1 (microRNA 1-1)
- MIR1-2 (microRNA 1-2)
- MIR106A (microRNA 106a)
- MIR106B (microRNA 106b)
- MIR124-1 (microRNA 124-1)
- MIR124-2 (microRNA 124-2)
- MIR124-3 (microRNA 124-3)
- MIR133A1 (microRNA 133a-1)
- MIR155 (microRNA 155)
- MIR16-1 (microRNA 16-1)
- MIR16-2 (microRNA 16-2)
- MIR1908 (microRNA 1908)
- MIR19B2 (microRNA 19b-2)
- MIR20A (microRNA 20a)
- MIR20B (microRNA 20b)
- MIR27B (microRNA 27b)
- MIR29C (microRNA 29c)
- MIR30A (microRNA 30a)
- MIR30B (microRNA 30b)
- MIR30C1 (microRNA 30c-1)
- MIR30C2 (microRNA 30c-2)
- MIR30D (microRNA 30d)
- MIR30E (microRNA 30e)
- MIR92A2 (microRNA 92a-2)
- PHC2 (polyhomeotic homolog 2)
- PICALM (phosphatidylinositol binding clathrin assembly protein)
- SRSF10 (serine and arginine rich splicing factor 10)
- SRSF9 (serine and arginine rich splicing factor 9)
- TGFBR2 (transforming growth factor beta receptor 2)
- TMED10 (transmembrane p24 trafficking protein 10)
- TMEM43 (transmembrane protein 43)
